# Agammaglobulinemia

Organism: Homo sapiens
Source: DisGeNET, curated associations
Class: Disease or Syndrome

Associated genes (12):
- CD79A (CD79a molecule): score 0.62; CTD, GENOMICS_ENGLAND; 1 papers
- LRRC8A (leucine rich repeat containing 8 VRAC subunit A): score 0.62; CTD, GENOMICS_ENGLAND; 0 papers
- CD79B (CD79b molecule): score 0.61; CTD, GENOMICS_ENGLAND; 1 papers
- BLNK (B cell linker): score 0.61; CTD, GENOMICS_ENGLAND; 1 papers
- IGHM (immunoglobulin heavy constant mu): score 0.60; CTD, GENOMICS_ENGLAND; 1 papers
- IGLL1 (immunoglobulin lambda like polypeptide 1): score 0.60; CTD, GENOMICS_ENGLAND; 1 papers
- TCF3 (transcription factor 3): score 0.60; CTD, GENOMICS_ENGLAND; 1 papers
- BTK (Bruton tyrosine kinase): score 0.50; CTD; 1 papers
- PIK3R1 (phosphoinositide-3-kinase regulatory subunit 1): score 0.41; GENOMICS_ENGLAND; 1 papers
- CD19 (CD19 molecule): score 0.32; CTD; 1 papers
- TCN2 (transcobalamin 2): score 0.30; GENOMICS_ENGLAND; 3 papers
- SLC39A7 (solute carrier family 39 member 7): score 0.30; GENOMICS_ENGLAND; 1 papers

UMLS: C0001768
